Organism: Homo sapiens
Source: Enrichr library DisGeNET
Set type: genes associated with a disease
Resource: https://www.disgenet.org

Genes (13):
- ADA (adenosine deaminase)
- ALDOA (aldolase, fructose-bisphosphate A)
- CPOX (coproporphyrinogen oxidase)
- DHS
- EPO (erythropoietin)
- G6PD (glucose-6-phosphate dehydrogenase)
- GPI (glucose-6-phosphate isomerase)
- IFNG (interferon gamma)
- NT5C3A (5'-nucleotidase, cytosolic IIIA)
- PKLR (pyruvate kinase L/R)
- RHCE (Rh blood group CcEe antigens)
- RHD (Rh blood group D antigen)
- SLC4A1 (solute carrier family 4 member 1 (Diego blood group))

Gene list: Anemia, Hemolytic, Congenital
